# PMC4792137-srep22745-s5.xls-c-Table S4 Analysis Of Up- And Downregulated Genes From The Group-Wise Comparison Of PNvsC With DAVID

Organism: Homo sapiens
Source: Enrichr library Rummagene signatures
Set type: gene sets mined from supplementary tables of open-access papers
Resource: https://rummagene.com/

Labelled up (41):
- CNTNAP3 (contactin associated protein family member 3)
- CNTNAP3B (contactin associated protein family member 3B)
- CNTNAP3C (contactin associated protein family member 3C)
- CXCL10 (C-X-C motif chemokine ligand 10)
- DEFB4A (defensin beta 4A)
- DEFB4B (defensin beta 4B)
- DIO2 (iodothyronine deiodinase 2)
- FLRT3 (fibronectin leucine rich transmembrane protein 3)
- GDA (guanine deaminase)
- HBA1 (hemoglobin subunit alpha 1)
- HBA2 (hemoglobin subunit alpha 2)
- HOXB7 (homeobox B7)
- IFI27 (interferon alpha inducible protein 27)
- IFI27L1 (interferon alpha inducible protein 27 like 1)
- IFI27L2 (interferon alpha inducible protein 27 like 2)
- KLK6 (kallikrein related peptidase 6)
- KRT6A (keratin 6A)
- KRT6B (keratin 6B)
- KRT6C (keratin 6C)
- LCE3A (late cornified envelope 3A)
- LCE3B (late cornified envelope 3B)
- LCE3C (late cornified envelope 3C)
- LCE3D (late cornified envelope 3D)
- LCE3E (late cornified envelope 3E)
- LCN2 (lipocalin 2)
- OASL (2'-5'-oligoadenylate synthetase like)
- RAET1E (retinoic acid early transcript 1E)
- RAET1G (retinoic acid early transcript 1G)
- RAET1L (retinoic acid early transcript 1L)
- RRM2 (ribonucleotide reductase regulatory subunit M2)
- S100A7 (S100 calcium binding protein A7)
- S100A7A (S100 calcium binding protein A7A)
- S100A7P3 (S100 calcium binding protein A7 pseudogene 3)
- SERPINB3 (serpin family B member 3)
- SERPINB4 (serpin family B member 4)
- SPRR2A (small proline rich protein 2A)
- SPRR2B (small proline rich protein 2B)
- SPRR2D (small proline rich protein 2D)
- SPRR2E (small proline rich protein 2E)
- SPRR2F (small proline rich protein 2F)
- SPRR2G (small proline rich protein 2G)

Study: PMC4792137
